# Diffuse Astrocytoma

Organism: Homo sapiens
Source: Enrichr library DisGeNET
Set type: genes associated with a disease
Resource: https://www.disgenet.org

Genes (65):
ACVR1 AR ASCL1 ATM BCL2 BCL6 BRAF CAMK2G CAV1 CDKN2A CHEK2 DLL3 DMBT1 EGFR ESR1 ESR2 ETS1 FGFR1 GLG1 GPR162 H2AX HEY1 HEY2 HGF HIF1A
HMGA2 ICAM1 IDH1 IDH2 IGFBP2 IGFBP5 KIAA1549 KRAS LATS1 LATS2 MET MGMT MLH3 MMP3 MMP9 MT-CO2 MYBL1 NCAM1 NCOA3 NDRG1 NF1 NOTCH1 NOTCH2 NOTCH4 NTRK2
PDCD10 PDGFRA PDGFRB PDPN PEA15 PTGS2 PTPN11 RB1 SYP TERC TGFB1 TIMP3 TP53 TP53BP1 TSC2
